Set: Colon SK-CO-1 PDB:200136 SK-CO-1 CRC65
Species: Homo sapiens
Database: Enrichr library ProteomicsDB 2020
Set type: proteins with high abundance in a cell line or tissue by mass spectrometry
Resource: https://www.proteomicsdb.org/

Genes (490):
LYSMD1, MGAT5, LYST, MTHFD1, MYH14, S100A11, PLXNB1, CMBL, TWF1, PEX6, NBEAL2, C19orf33, AGPAT2, RAP2A, CTTN, DTD2, SLC39A8, FAAP100, OSGEP, C1orf116, FUT4, C6orf132, CRIP1, AGR2, RNF149,
TNRC18, KRAS, EFNB2, SHB, TMEM128, EMC9, NAPRT, BSCL2, PADI2, DOCK9, PAFAH2, RPP25, PPP1R1B, OSBPL1A, GNPTAB, DGAT1, IFNGR1, RNF220, ZKSCAN1, S100P, MAL2, SREBF2, ARK2N, CNNM4, TMX1,
WIPF2, ADCK5, ME3, CTDSPL, ACP6, ING3, CHMP4C, PITPNB, CHCHD10, LMO7, GDPD3, TMSB4X, SEMA4B, NAMPT, PAFAH1B3, ALDH2, DOCK6, EXD2, ME2, MMGT1, TYW1, ADCK1, AJUBA, ATP1B1, ALDH1A1,
S100A6, CASZ1, TTC19, CAPG, PYCR3, HMGB2, PCBD1, UNC13B, ZNF703, SPPL2B, PLP2, MPZL1, DYNLT3, GMDS, AGAP1, EPHA1, GNPTG, NDEL1, CMTM4, PAK1, FEZ2, GOLIM4, TJP2, TMEM51, PPFIA1,
ARNT, PIR, DDAH1, LGALS4, NCOA6, PRR15, SENP6, FLNB, AK3, GNPNAT1, FCER1G, CBFA2T2, DNAJC1, PFKFB2, LCLAT1, ABCC3, ACTR2, REPIN1, ARFRP1, GOLGA5, STK24, ERO1A, TAF6L, EXPH5, HGFAC,
CEACAM1, MSLN, ANO1, GALNT10, PTRH1, KDM4C, TRPT1, SYPL1, GBA2, GRHL2, MMACHC, TSEN54, PTMA, EPHB4, DBI, GMPR2, PLEKHG3, S100A14, APEX1, KRTCAP3, MARCKS, PALS1, GALNT12, TRIM2, ARHGEF10L,
ITGB8, CXADR, CYSTM1, GNE, GIPC1, KCTD14, ARID4A, CUX1, PLEKHA6, HMGB1, TMEM9, ARHGEF35, EXOC3, ALDH3A2, PDZD8, NDFIP1, STEAP1, S100A4, LARP6, FLRT3, SCRIB, PIGQ, DLD, ARFGEF3, LBH,
TMEM164, MFSD6, BCL9, UGT1A6, MUC13, ACAA1, EPC1, ANXA3, PPP3CA, LAD1, NEBL, AHDC1, AMACR, ERMP1, FOXA1, CTNNBIP1, PCCA, ENGASE, FBXO11, DYNC1I1, FOXP1, SOX9, SYTL2, CSPP1, PNPO,
PLCD3, MAP4K5, OS9, MTMR10, HMGCS2, TNS4, PIK3C2B, CHCHD1, HYOU1, SEL1L3, ARHGAP12, SNX14, THTPA, BCAS1, SLC6A6, BMI1, MST1R, PPP1R9A, JAG1, PCMTD1, KRT20, ADAM15, ZDHHC20, TUSC2, OPLAH,
MYO1D, CDC42BPA, GRHPR, SCLY, PLCB3, ID1, MUC1, MGAT2, GPT2, GLB1, SYNJ2BP, UBQLN4, SATB1, POLI, PCCB, VPS13B, MYOF, GALNT4, ACOX1, TPCN1, PHF12, STBD1, KHK, REST, SLC12A9,
RBM47, ATP9A, TRIM59, CTNND1, LIN54, GFUS, TTC21B, PPP1R13B, ANKRD22, SRI, FBXL6, WASL, HEPH, CLNS1A, CCDC85C, DAG1, PRTFDC1, SLFN11, SULT2B1, SP2, CTIF, ARHGEF5, SEC14L2, SVIL, PDYN,
PHF21A, NFIB, PIAS2, NHSL1, ATG16L1, ATP1A1, MTMR3, MAPRE3, NUDT15, NABP2, ARHGAP5, CDH17, TMEM134, KLC2, YIPF6, PPM1L, ACBD5, MTMR2, CDH3, TM9SF2, FXYD3, ZNF629, CDH1, SULT1A3, SMPD2,
LTBR, HID1, EIF4EBP2, ARMC10, TMSB10, PLIN2, CDC42EP4, SACK1H, CANT1, SAP30L, LMTK2, SOWAHC, VGLL4, MKRN1, CAPNS1, GORAB, TM9SF1, BAG1, PUS7, CDR2L, CA9, TANC1, EBAG9, GOLGA4, HSP90AA5P,
GCC2, APLP2, STRN3, TSC22D1, PLTP, CEACAM5, IMPDH1, S100A2, SPINT2, PATJ, TNRC6C, UGT8, POF1B, GCLC, GSKIP, EPS8L3, ATN1, KCNN4, DDT, CEP76, MIF, AKAP1, CABIN1, UPF3A, IRF2BP2,
TACSTD2, LAMA3, TM7SF3, ADAT1, CNPY2, MYO5B, CLN3, COX16, PLCD1, SARAF, ZDHHC3, ASB9, BOLA2B, IGF1R, FIG4, TMEM65, MSRB2, CHPT1, USP54, AP1M2, KIF5B, BAD, ACAA2, SLC12A2, ITM2B,
CTNNB1, MACROD1, ZFP36L2, TRIP6, SHANK2, PHLDA1, ITPK1, MARK2, RGL2, PNP, KLK6, C2orf76, ARFIP1, PACS2, MPZL2, XYLB, PARS2, ACYP1, TSPAN1, FAM117B, TBX3, GPX2, TMEM59, SLC26A6, SCAP,
LGALS3BP, ADAM9, PROM1, UBAC2, SSH3, TXNDC12, FKBP3, BTD, FGD4, RAB20, LLGL2, PHC3, AP5B1, PDIA4, CLTB, LATS1, ST3GAL4, TACC2, KIAA1671, DDR1, DSTN, C9orf40, STARD13, EXOC6, BCR,
AP3S2, GSR, ME1, RASAL1, AFF4, MYCBP, VCP, ATP7A, PMS2P11, FXN, L2HGDH, CLMN, SEC62, PCDH1, FAM177A1, ITGB4, FRK, CAPZA2, SPRYD7, HPDL, ZHX2, ZBTB2, MED11, AKR1B10, FKBP2,
HGD, CBX8, CHDH, LRP10, GALNT6, REPS2, ARHGAP32, SQSTM1, PTGR2, CHCHD4, TGFBR2, SLC27A2, ARHGAP39, RFK, DNAJC5, PLXNA2, CDCP1, FOXP4, TPD52, ALDH3A1, RAB11A, CNOT4, ZNF3, MUL1, BARD1,
HDAC4, MANSC1, ACOT11, IGFBP2, GEMIN2, STX3, KLF5, NBEAL1, STAP2, DIS3L2, MAPK13, TRERF1, ETHE1, PLEK2, MRPL42
